Organism: Homo sapiens
Source: ChEA3 tissue library, innate immunity
Content: genes co-expressed with the factor in samples of this tissue

Co-expressed genes (300):
KLHL9 APC TAOK1 DDX6 ERBIN RABEP1 ARPP19 PJA2 EXOC5 ZRANB1 SERINC1 ZNF644 ARHGAP5 IPMK UBE3A ERC1 KIF5B SMAD5 FER ZMYM2 ZNF148 FAM199X PANK3 SBF2 LRRC37A16P
TMOD3 USP47 G3BP2 RABGAP1 ANKRD13C ZFP28 CANX SUCO SAMD8 TM9SF3 KIDINS220 FRS2 CDC42BPA SPAST CTNNB1 ZNF558 GSK3B DYRK1A PAFAH1B1 KDM3B MIB1 ZNF354C BLTP1 ZMYND11 ZBTB41
SIPA1L2 NF1 FBXO11 FBXW11 DYNC1H1 NSD3 ZNF12 ZNF160 TP53INP1 USP9X TP53BP1 MATR3 CUL5 MTX3 DOCK7 CLCN3 TTBK2 ACBD5 RSBN1 SPECC1L BTBD10 CAPN7 PRKCI SEPTIN7 CEP290
ZNF260 ANKRD50 SCAMP1 TCF20 SMC5 KTN1 TRIM23 RUFY3 TBCEL SCRN1 BOD1L1 CASD1 TRIO TNKS CAMSAP2 YES1 BTBD3 RNF20 USP31 ATRX PCNX4 ZMYM4 BMPR2 LGR4 DHX40
KDM3A ZYG11B SLC12A2 ZNF300 ZMAT3 PPM1B KMT5B GOLGB1 OGA CSDE1 EXD2 RSF1 AKAP9 SEPTIN2 DPYSL2 ARHGAP12 WDR47 ZNF638 NKAPD1 FRMD3 PREPL FUBP3 KRAS ARRDC4 FBXO3
MOB1B CLASP2 CPLANE1 CCDC112 SPIN1 ANKRD26 SLC39A6 TMCC1 LRP6 ZNF25 YAP1 FAM168B DCAF17 ZNF181 PPP2R5E IGF2BP2 GXYLT1 QKI USP9Y ZFP90 P4HA1 DYNC1LI2 TRIM37 RP11-382A20.3 MPDZ
AXIN2 RDX ANKIB1 CECR2 CHD6 PTPN11 PRKAB2 ZNF532 SH3BGRL2 PCDH7 ARHGAP21 CDKN1B LCA5 KDM5B MSL1 AKT3 CLASP1 GAB1 SMARCA1 CADM2 KLF7 LRCH2 MBOAT2 ALKBH8 ATAD1
RPRD1A SMC3 ZNF711 HLTF RIMKLB PLCB1 ROCK2 TJP1 SEPTIN11 MEX3B KIF1B AZIN1 RALGAPB ZBTB18 PLEKHA8 FAT4 ZNF514 KMT2A KATNAL1 NCKAP1 DZIP3 CCDC43 MCC EGLN1 FAM171B
ARMCX3 USP22 MAP9 PHF2 CASK TTC3 DOCK1 SNRK FNBP1L DDHD2 TOX3 LSM14A BTRC AP2B1 PCDHA6 B3GALT2 MMUT GPRASP2 HIPK1 TCAF1 NR3C2 PEG3 NBEA PPP1CB SLC30A9
B3GALNT1 BDP1 TRPC1 CNOT6 DYNC2H1 TMOD2 SENP2 PCDH17 NEK11 AASDHPPT WASF3 GSPT2 TMEM65 DZIP1 HSPA13 MYH10 SCN8A MACF1 FAM184A ALKBH5 CMTM4 SPTBN1 LNPK SYNJ2BP PARD3
IRS1 PRICKLE2 TMEM200C ZNF770 PGAP1 HACE1 EIF4A2 PRKAA2 KIFAP3 ANKMY2 CUL4B RAB11FIP2 ARHGAP39 TCEAL7 PAX3 ZFTA AFDN HNRNPDL GPRASP1 KIF3A CLCC1 SLC39A10 TMTC2 ASAP2 FAT3
RFX3 PCDHA11 GDAP1 EN2 SNAPC3 TPR KIF5C DACH1 ZNRF3 KLHDC10 CCDC82 WNK3 NINL PPP1R3C KCNT2 ABI2 DIPK2A LIN7C MID1 ZKSCAN2 ZNF334 SNAP91 MAP1B PTPN21 ZNF772

Transcription factor: ZNF518B (zinc finger protein 518B)
